Organism: Drosophila melanogaster
Source: FlyBase phenotype annotations (phenotypic class, or the anatomical structure affected)

Genes whose perturbation gives this phenotype (1):
- Poxn (Pox neuro): Poxn<70> PMID:11277402

Phenotype: abdominal 6 v'es2 neuron
Any v'es2 neuron (FBbt:00002050) that has its soma located in some larval abdominal segment 6 (FBbt:00001753).
Identifier: FBbt:00002514
Parent terms: is a larval abdominal 6 neuron; is a v'es2 neuron
